Organism: Macaca mulatta
Source: Gene Ontology annotations
Aspect: biological process
Evidence codes: IEA electronic annotation

Genes annotated directly: involved in, IEA (5):
HP CAD UMPS CTPS1 CTPS2

GO term: 'de novo' CTP biosynthetic process
The chemical reactions and pathways resulting in the formation of cytidine 5'-triphosphate (CTP) from simpler components.
Identifier: GO:0044210
Synonyms: 'de novo' cytidine 5'-triphosphate biosynthetic process
Parent terms: is a CTP biosynthetic process
